# WNT Inhibition by DKK1 in Osteoblast in Multiple Myelome

Organism: Homo sapiens
Source: Enrichr library Elsevier Pathway Collection
Set type: genes taking part in a curated pathway
Resource: http://www.transgene.ru/disease-pathways/

Genes (10):
- AXIN1 (axin 1)
- CTNNB1 (catenin beta 1)
- DKK1 (dickkopf Wnt signaling pathway inhibitor 1)
- DVL1 (dishevelled segment polarity protein 1)
- FRAT1 (FRAT regulator of Wnt signaling pathway 1)
- GSK3B (glycogen synthase kinase 3 beta)
- LRP6 (LDL receptor related protein 6)
- SFRP1 (secreted frizzled related protein 1)
- TNFRSF11B (TNF receptor superfamily member 11b)
- TNFSF11 (TNF superfamily member 11)
